Organism: Homo sapiens
Source: Harmonizome dataset COSMIC Cell Line Gene Mutation Profiles
Set type: cell line
Association: gene-cell line associations by mutation of gene in cell line
Measurement: gene mutation by data aggregation

Genes (293):
SPATA6 SIDT2 MTMR8 LHX3 CTNND2 FYN LOXHD1 IRAK1 CHIA NDOR1 MRPL1 PCDHGA3 ZNF23 CNTNAP1 FLG RCN2 TAF5 P2RY11 TMEM207 MUC5B TAS2R9 OR10P1 UBR4 TTN CDON
LGR5 THBS1 RALGAPA1 ATP1A4 TBC1D9B ABCC9 HPGDS CELA3A NPTXR TMPRSS13 GCSAM NIPSNAP3A SYT2 ZNF319 MRPL52 ADAM2 MUC16 MUC2 SETX ABHD15 LCT GABRQ VANGL1 EP400 GPRASP1
MYORG NAT10 MUC5AC CGN CYB5R2 MBOAT1 UBA6 ZNF827 UBR1 RBM27 RFC2 TP53TG5 NPRL3 CNTRL CLEC4F GLYAT NRROS OR2L13 COL4A5 NISCH ARHGAP30 DLGAP4 SPEG VCAM1 UBE2G2
FAT2 ZNF622 B3GALNT1 TMC3 PPAN-P2RY11 PIGZ G3BP1 BRSK2 NFXL1 MLIP ZFP64 LRRC37A2 SLC24A1 RRP12 NHERF2 TES STEAP4 PLCXD3 FNIP1 STRN3 PGAP2 USP34 BNC1 ASB7 ZNF638
DNTT KLHL36 CAPRIN1 RAPGEF3 PLA2G2E ALDH1L1 TECPR2 ZNF28 RBM46 KIR3DL3 NPPB MAP3K10 DENND2C CFAP70 SULF2 CRYBG1 ADIPOQ ABCB6 LCN12 PCDHGB3 WDR75 NLGN4X PCDHGC4 OTUD3 ABCA9
TAFA2 GIGYF1 SCN2A SLC9A4 LTA4H ACSL5 FBXL17 BICC1 ASAH1 MRPL16 SDK1 PCDHGB2 GATAD1 GOLGA6C PCDHGA9 MYH1 TXNDC16 SPTBN2 PCDHGA6 TRDMT1 CCDC158 CCDC160 PCDHGA8 COL12A1 UBR5
HELZ2 UBAP2L AKAP4 WDR62 CYLC1 CACNA1S USH2A COG8 RB1 NSRP1 STK36 KCNE4 ANAPC1 LRRC53 RLF CYB5D1 ITIH6 EWSR1 ADGRL2 MON1A SIRT1 PRKN WDFY3 BTD ZSCAN5A
TTBK2 PCDHGA5 LIMK2 ABCF3 SIRPA RABGAP1L CD74 PMPCA TP53 EFR3B SLC45A1 PCDHGA10 NOTCH1 DAB1 PCDHGB7 ASB6 HIPK3 FAM133B MACF1 TAS2R8 UNC5B SHANK2 PLEKHG4 AK9 RYR3
ADAM7 DIP2C ADAMTS20 CRYBG2 LIG1 MTCL1 OTX1 JPH4 GOLGA8IP MUC4 TGM2 SMC2 CLTCL1 PCDHGC3 B3GNT3 ADAMTSL3 SRP9 DPPA2 MED30 CATSPER2 ZNF417 PHACTR4 PCDHGA12 ANKRD23 KCNA3
RLIM POFUT3 TTF2 SOCS5 TINF2 CSMD3 FGD5 NEXMIF PRKAR1A HCFC2 VCX KNG1 AQP12B ATP2C2 ZNF599 APC ASXL1 ZNF804B TTPAL CD3G GRPEL1 PCDHGC5 HSPA5 PCDHGB6 PAK3
PCDHGA1 PC PCDHGA11 PCDHGB1 OR2C1 LPA DYNC2H1 RIN2 PCDHGA4 DENND4A POTED STK32B BICD2 BCCIP NEXN MYH7B CLMN TSKS KIAA1671 TMEM186 FSIP2 TBC1D8 PDGFA NCOR2 KLHDC4
PCDHG@ COL14A1 GLI3 SLC12A6 AGBL4 LGALS9C DPYSL5 KLF10 MNDA IPCEF1 KRT5 PCDHGA7 MPRIP PCDHGB4 CFTR PLD3 MGA UBAC2

Set: RH-41
cell line derived from soft_tissue (Cancer Cell Line Encyclopedia)
